# 19749797-Table1

Organism: Homo sapiens
Source: Harmonizome dataset GeneSigDB Published Gene Signatures
Set type: PubMedID
Association: gene-PubMedID associations by PubMedID of publication reporting gene signature
Measurement: association by data aggregation

Genes (15):
C1S, CAP2, CES1, CSF1, GPC3, HDAC1, HDAC5, HMOX1, PCK1, PLAGL1, PROM1, PTAFR, SERPINF2, TIMP3, TTR

Study: PMID:19749797
Link: http://genesigdb.org/genesigdb/signaturedetail.jsp?signatureId=19749797-Table1
